Organism: Gallus gallus
Source: Gene Ontology annotations
Aspect: biological process
Evidence codes: IEA electronic annotation

Genes annotated directly (1):
- REST (RE1 silencing transcription factor): involved in, IEA

GO term: negative regulation of mesenchymal stem cell differentiation
Any process that stops, prevents or reduces the frequency, rate or extent of mesenchymal stem cell differentiation.
Identifier: GO:2000740
Parent terms: is a negative regulation of stem cell differentiation; is a regulation of mesenchymal stem cell differentiation
Regulates: negatively regulates mesenchymal stem cell differentiation
Child terms with annotated genes: negative regulation of amniotic stem cell differentiation (1)
